GO term: regulation of myoblast differentiation
Species: Xenopus tropicalis
Database: Gene Ontology annotations
Description: Any process that modulates the frequency, rate or extent of myoblast differentiation. A myoblast is a mononucleate cell type that, by fusion with other myoblasts, gives rise to the myotubes that eventually develop into skeletal muscle fibers.
Identifier: GO:0045661
Parent terms: is a regulation of cell differentiation
Regulates: regulates myoblast differentiation
Child terms with annotated genes: negative regulation of myoblast differentiation (2); positive regulation of myoblast differentiation (6)
Aspect: biological process
Evidence codes: IBA biological aspect of ancestor

Genes annotated directly (2):
- flot2 (flotillin 2): involved in, IBA
- LOC100490322 (flotillin-2): involved in, IBA

Further genes annotated to more specific terms (8):
- akirin1 (akirin 1)
- myod1 (myogenic differentiation 1)
- myf6 (myogenic factor 6)
- myf5 (myogenic factor 5)
- tmem182 (transmembrane protein 182)
- ankrd2 (ankyrin repeat domain 2 (stretch responsive muscle))
- myog (myogenin)
- rbm24 (RNA binding motif protein 24)
